ChIP_KLF4_18264089
Homo sapiens, Harmonizome dataset ESCAPE Omics Signatures of Genes and Proteins for Stem Cells

Study: PMID:18264089
Set type: PubMedID
Association: gene-PubMedID associations by PubMedID of publication reporting gene signature
Measurement: association by data aggregation

Genes (100):
SALL1, UBE2V1, GJB1, PHC1, ARL8B, RAD51C, AP1M1, TCEA2, DLGAP1, HOXB9, CYLD, RABIF, RPN1, SERPINA3, CD83, GSC, SNCG, PPP1R12A, DPPA3, HOXC6, ASCL1, LEFTY2, BMP7, JARID2, PRDM1,
CDKN1A, GATA2, SIX1, SOCS3, DNMT3A, TMED10, SLC2A3, SP7, GPR101, MSRA, TGIF1, DNAJC19, S1PR3, MYCL, TFAP2C, DTNB, DMRT1, AP5M1, CNIH1, PAWR, ZIC3, HOXB13, NRP2, NANOG, JUNB,
MFSD2A, BHLHE40, PYCR2, DENND2A, ATOH1, ATG4C, TCF15, ZMYM3, STAB2, BNIP3, FOXD3, SP1, SIX4, KLF2, DPYSL4, ATG5, BMP4, RPS6KA1, KDM5B, GSX2, RYBP, PLA2G1B, FOS, HOOK2, SOX18,
HOXB5, CSNK2A1, TRPM3, TEX14, SRSF3, KLF4, NXNL2, TPT1, KANK1, MKRN1, PGS1, RAD23B, HOXC8, SNAI1, KLF9, PDGFRA, PXN, RRP1B, SOX2, HOXB4, FOXJ2, NOTCH3, OTX2, LEFTY1, SMARCAD1
